GO term: BLOC-3 complex
Species: Rattus norvegicus
Database: Gene Ontology annotations
Description: A protein complex required for the biogenesis of specialized organelles of the endosomal-lysosomal system, such as melanosomes and platelet dense granules. The human complex contains the Hps1 and Hps4 proteins.
Identifier: GO:0031085
Parent terms: is a BLOC complex
Aspect: cellular component
Evidence codes: IBA biological aspect of ancestor; IEA electronic annotation; ISO sequence orthology

Genes annotated directly (2):
- Hps4 (HPS4, biogenesis of lysosomal organelles complex 3 subunit 2): part of, IBA; IEA; ISO
- Hps1 (HPS1, biogenesis of lysosomal organelles complex 3 subunit 1): part of, IBA; IEA; ISO
